# killer toxin resistance: decreased

Organism: Nakaseomyces glabratus CBS 138
Source: Candida Genome Database phenotype annotations

The level of resistance to killer toxin, which is encoded on double-stranded RNA viruses carried by some yeast strains.

Genes whose perturbation gives this phenotype (1):
- KNH1 (Knh1p): null, haploid, classical genetics, K1 killer toxin PMID:9748432
